Organism: Homo sapiens
Source: miEAA, GO Annotations indirect mature

microRNAs (161):
hsa-miR-7157-5p, hsa-miR-3129-5p, hsa-miR-6880-5p, hsa-miR-6733-5p, hsa-miR-6127, hsa-miR-149-3p, hsa-miR-4638-5p, hsa-miR-5192, hsa-miR-3153, hsa-miR-450a-1-3p, hsa-miR-152-5p, hsa-miR-205-3p, hsa-miR-4670-3p, hsa-miR-1276, hsa-miR-600, hsa-miR-761, hsa-miR-548p, hsa-miR-15b-5p, hsa-miR-144-3p, hsa-miR-6515-5p, hsa-miR-3689d, hsa-miR-4659a-3p, hsa-miR-376b-3p, hsa-miR-634, hsa-miR-7109-3p,
hsa-miR-26b-3p, hsa-miR-4487, hsa-miR-199a-3p, hsa-miR-1304-3p, hsa-miR-6741-3p, hsa-miR-6853-3p, hsa-miR-1281, hsa-miR-6074, hsa-miR-92b-3p, hsa-miR-32-5p, hsa-miR-708-3p, hsa-miR-16-5p, hsa-miR-5695, hsa-miR-185-5p, hsa-miR-8077, hsa-miR-1307-3p, hsa-miR-124-3p, hsa-miR-506-5p, hsa-miR-1468-3p, hsa-miR-149-5p, hsa-miR-6731-5p, hsa-miR-744-5p, hsa-miR-4772-3p, hsa-miR-548c-3p, hsa-miR-203a-3p,
hsa-miR-4530, hsa-miR-376a-3p, hsa-miR-6134, hsa-miR-1226-3p, hsa-miR-1206, hsa-miR-4789-3p, hsa-miR-6760-5p, hsa-miR-4485-5p, hsa-miR-215-5p, hsa-miR-195-3p, hsa-miR-4284, hsa-miR-433-3p, hsa-miR-627-3p, hsa-miR-4510, hsa-miR-545-3p, hsa-miR-7-2-3p, hsa-miR-6890-3p, hsa-miR-3913-5p, hsa-miR-4306, hsa-miR-6851-5p, hsa-miR-15a-5p, hsa-miR-140-5p, hsa-miR-198, hsa-miR-1249-5p, hsa-miR-577,
hsa-miR-6129, hsa-miR-6130, hsa-miR-7854-3p, hsa-miR-3529-3p, hsa-miR-6739-5p, hsa-miR-4643, hsa-miR-497-5p, hsa-miR-573, hsa-miR-335-5p, hsa-miR-8085, hsa-miR-4524b-5p, hsa-miR-3935, hsa-miR-466, hsa-miR-152-3p, hsa-miR-1305, hsa-miR-5688, hsa-miR-6797-5p, hsa-miR-4668-5p, hsa-miR-3665, hsa-miR-646, hsa-miR-196a-3p, hsa-miR-4524a-5p, hsa-miR-6778-3p, hsa-miR-3927-3p, hsa-miR-759,
hsa-miR-3122, hsa-miR-558, hsa-miR-887-5p, hsa-miR-4310, hsa-miR-2278, hsa-miR-503-5p, hsa-miR-4291, hsa-miR-424-5p, hsa-miR-103a-3p, hsa-miR-6504-3p, hsa-miR-5697, hsa-miR-7847-3p, hsa-miR-195-5p, hsa-miR-561-5p, hsa-miR-582-5p, hsa-miR-6831-5p, hsa-miR-3691-3p, hsa-miR-25-3p, hsa-miR-133b, hsa-miR-6513-5p, hsa-miR-7-1-3p, hsa-miR-562, hsa-miR-4729, hsa-miR-6838-5p, hsa-miR-451b,
hsa-miR-5003-3p, hsa-miR-302a-5p, hsa-miR-367-3p, hsa-miR-3160-3p, hsa-miR-107, hsa-miR-3619-5p, hsa-miR-132-3p, hsa-miR-3671, hsa-miR-3686, hsa-miR-4644, hsa-miR-92a-3p, hsa-miR-222-5p, hsa-miR-7977, hsa-miR-4659b-3p, hsa-miR-10a-5p, hsa-miR-1284, hsa-miR-607, hsa-miR-192-5p, hsa-miR-363-3p, hsa-miR-3148, hsa-miR-101-3p, hsa-miR-296-3p, hsa-miR-5589-3p, hsa-miR-1976, hsa-miR-214-3p,
hsa-miR-6133, hsa-miR-186-5p, hsa-miR-199b-3p, hsa-miR-495-3p, hsa-miR-181c-3p, hsa-miR-892c-5p, hsa-miR-181b-5p, hsa-miR-155-5p, hsa-miR-135a-5p, hsa-miR-936, hsa-miR-296-5p

microRNA set: receptor-receptor interaction (GO:0090722)
